ICX5608914
Homo sapiens, Probes & Drugs

Targets (7):
- ALDH1A1 (aldehyde dehydrogenase 1 family member A1): biochemical pActivity 4.55
- DYRK1A (dual specificity tyrosine phosphorylation regulated kinase 1A): biochemical pActivity 6.07
- HPGD (15-hydroxyprostaglandin dehydrogenase): biochemical pActivity 4.55
- KDM4E (lysine demethylase 4E): biochemical pActivity 4.5
- MAPT (microtubule associated protein tau): biochemical pActivity 4.4
- MTNR1A (melatonin receptor 1A): biochemical pActivity 4.76
- MTNR1B (melatonin receptor 1B): biochemical pActivity 4.76
